Organism: Homo sapiens
Source: Harmonizome dataset NURSA Protein-Protein Interactions
Set type: interacting protein
Association: protein-protein associations by co-occurrence of proteins in complexes recovered using IP-MS
Measurement: protein complex by immuno-precipitation followed by mass spectrometry

Genes (3):
MAP2K1 VWA8 JAKMIP3

Set: MAP2K2
mitogen-activated protein kinase kinase 2. The protein encoded by this gene is a dual specificity protein kinase that belongs to the MAP kinase kinase family. This kinase is known to play a critical role in mitogen growth factor signal transduction. It phosphorylates and thus activates MAPK1/ERK2 and MAPK2/ERK3. The activation of this kinase itself is dependent on the Ser/Thr phosphorylation by MAP kinase kinase kinases. Mutations in this gene cause cardiofaciocutaneous syndrome (CFC syndrome), a disease characterized by heart defects, mental retardation, and distinctive facial features similar to those found in Noonan syndrome. The inhibition or degradation of this kinase is also found to be involved in the pathogenesis of Yersinia and anthrax. A pseudogene, which is located on chromosome 7, has been identified for this gene. [provided by RefSeq, Jul 2008] (NCBI Entrez Gene Database, 5605)
Link: http://www.ncbi.nlm.nih.gov/gene/5605
